Organism: Rattus norvegicus
Source: Alliance of Genome Resources disease annotations
Evidence codes: IAGP association of genotype and phenotype; IEA electronic annotation; IEP expression pattern

Associated genes (29):
- Cyp1a1 (cytochrome P450, family 1, subfamily a, polypeptide 1): implicated via orthology, IEA based on CYP1A1 (Hsa)
- Pten (phosphatase and tensin homolog): implicated via orthology, IEA based on PTEN (Hsa)
- Gpx3 (glutathione peroxidase 3): implicated via orthology, IEA based on GPX3 (Hsa)
- Fgf2 (fibroblast growth factor 2): marker via orthology, IEA based on FGF2 (Hsa)
- Sec14l1 (SEC14-like lipid binding 1): implicated via orthology, IEA based on SEC14 (Sce)
- Sec14l3 (SEC14-like lipid binding 3): implicated via orthology, IEA based on SEC14 (Sce)
- Il10 (interleukin 10): marker via orthology, IEA based on IL10 (Hsa)
- Bhlhe41 (basic helix-loop-helix family, member e41): marker via orthology, IEA based on BHLHE41 (Hsa)
- Tnfaip3 (TNF alpha induced protein 3): implicated via orthology, IEA based on TNFAIP3 (Hsa)
- Mir155 (microRNA 155): marker via orthology, IEA based on MIR155 (Hsa)
- Mir21 (microRNA 21): marker via orthology, IEA based on MIR21 (Hsa)
- Myd88 (MYD88, innate immune signal transduction adaptor): marker via orthology, IEA based on MYD88 (Hsa)
- Mxi1 (MAX interactor 1, dimerization protein): implicated, IAGP PMID:10849326
- Il5 (interleukin 5): marker, IEP PMID:20232121
- Akt1 (AKT serine/threonine kinase 1): marker via orthology, IEA based on AKT1 (Hsa)
- Sec14l5 (SEC14-like lipid binding 5): implicated via orthology, IEA based on SEC14 (Sce)
- Il1r2 (interleukin 1 receptor type 2): implicated via orthology, IEA based on IL1R2 (Hsa)
- Sec14l2 (SEC14-like lipid binding 2): implicated via orthology, IEA based on SEC14 (Sce)
- Hmox1 (heme oxygenase 1): marker, IEP PMID:20498946
- Gstm2 (glutathione S-transferase mu 2): implicated via orthology, IEA based on GSTM1 (Hsa)
- Gstm1 (glutathione S-transferase mu 1): implicated via orthology, IEA based on GSTM1 (Hsa)
- Pik3ca (phosphatidylinositol-4,5-bisphosphate 3-kinase, catalytic subunit alpha): marker via orthology, IEA based on PIK3CA (Hsa)
- Ctnna1 (catenin alpha 1): marker, IEP PMID:9863006
- Lzts1 (leucine zipper tumor suppressor 1): implicated via orthology, IEA based on LZTS1 (Hsa)
- Gstt1 (glutathione S-transferase theta 1): implicated via orthology, IEA based on GSTT1 (Hsa)
- Cxcl1 (C-X-C motif chemokine ligand 1): marker, IEP PMID:20232121
- Il1b (interleukin 1 beta): marker via orthology, IEA based on IL1B (Hsa)
- Cyp24a1 (cytochrome P450, family 24, subfamily a, polypeptide 1): marker via orthology, IEA based on CYP24A1 (Hsa)
- Xrcc1 (X-ray repair cross complementing 1): implicated via orthology, IEA based on XRCC1 (Hsa)

Further genes annotated to more specific terms (131):
Abl1, Acod1, Arid1a, Atm, Axin1, Azgp1, Azin1, Bcl2, Becn1, Birc3, Bmi1, Bmp6, Brca1, Brca2, Bst2, Ca12, Calr, Casp8, Cbx8, Cdc5l, Cdkn2b, Chrna5, Chrna7, Chrnb4, Clptm1l,
Col14a1, Ctsb, Cxcr4, Cyp19a1, Cyp1b1, Cyp26a1, Dab2ip, Dcc, Dnmt3b, Dpp4, Efnb2, Egfr, Ehmt1, Ehmt2, Emx2, Epb41l3, Ephb4, Erbb4, Ercc1, Ezh2, Fanca, Fap, Fas, Fat1, Fes,
Fgfr4, Foxa1, Foxp1, Fubp1, Ghrl, Gpx7, Grb7, Gstp1, Hoxb7, Htra1, Idh2, Jak2, Junb, Kat2b, Kdm4c, Kdm5b, Kdm6a, Kdr, Kmt2c, Kmt2d, Krt14, Krt16, Krt7, Map3k1, Mbd4,
Mgmt, Mir10a, Mir127, Mir193a, Mir31, Mir494, Mlh1, Mmp1, Mmp12, Mmp14, Mmp1b, Mmp2, Mmp3, Mmp9, Msh2, Nos3, Pagr1, Pbx3, Psmb9, Ptch1, Ptger2, Ptger3, Ptger4, Ptges, Ptgs1,
Ptgs2, Ptprt, Rhbdf2, Rictor, Rnf6, Runx1, Runx2, Runx3, Setd5, Slc16a10, Slc1a5, Slc22a18, Slc7a5, Smo, Socs1, Sod2, Spen, Stat3, Sult1a1, Tap1, Tap2, Tert, Tet2, Tet3, Tgfbr2,
Tnfrsf10b, Tp53, Vdr, Wrap53, Wwox, Xpo1

Disease: esophageal cancer
A gastrointestinal system cancer that is located in the esophagus.
Identifier: DOID:5041
Synonyms: esophagus cancer; malignant tumor of esophagus
Parent terms: is a gastrointestinal system cancer; is a Esophageal Neoplasms
Child terms with annotated genes: palmoplantar keratoderma-esophageal carcinoma syndrome (1); esophageal carcinoma (141)
